Organism: Homo sapiens
Source: Probes & Drugs

Targets (6):
- ADORA1 (adenosine A1 receptor): biochemical pActivity 5.37
- ADORA2A (adenosine A2a receptor): biochemical pActivity 5.12
- PDE4A (phosphodiesterase 4A): biochemical pActivity 4.72
- PDE4B (phosphodiesterase 4B): biochemical pActivity 4.72
- PDE4C (phosphodiesterase 4C): biochemical pActivity 4.72
- PDE4D (phosphodiesterase 4D): biochemical pActivity 4.72

Compound: PD179545
